acute intermittent porphyria
Rattus norvegicus, Rat Genome Database disease ontology annotations

An autosomal dominant porphyria that is due to a deficiency of HYDROXYMETHYLBILANE SYNTHASE in the LIVER, the third enzyme in the 8-enzyme biosynthetic pathway of HEME. Clinical features are recurrent and life-threatening neurologic disturbances, ABDOMINAL PAIN, and elevated level of AMINOLEVULINIC ACID and PORPHOBILINOGEN in the urine.

Identifier: DOID:3890
Synonyms: acute intermittent porphyrias; AIP; AIP - acute intermittent porphyria; hydroxymethylbilane synthase deficiency; PBGD deficiencies; PBGD Deficiency
Parent terms: is a acute porphyria; is a Hepatic Porphyrias
Child terms with annotated genes: Acute Intermittent Porphyria, Nonerythroid Variant (1)
Evidence codes: ISO sequence orthology; ISS sequence or structural similarity

Genes annotated directly (5):
- Abcb6 (ATP binding cassette subfamily B member 6): ISO from ClinVar PMID:25741868
- Hmbs (hydroxymethylbilane synthase): ISO from OMIM; ISO from ClinVar PMID:10453740; ISO PMID:10453740; 17 more | severity, ISO PMID:30615115 | susceptibility, ISO PMID:9523350 | treatment, ISO PMID:28990424; ISO PMID:30297912
- Alas2 (5'-aminolevulinate synthase 2): ISO PMID:23650938
- Aco2 (aconitase 2): ISO from ClinVar PMID:25741868
- Ppox (protoporphyrinogen oxidase): ISO PMID:11929050
